Compound: NCGC00166134-01
Species: Homo sapiens
Database: DSigDB
Evidence: PubChem bioassay activity

Targets (1):
- GMNN (geminin DNA replication inhibitor): Potency 23.715 uM
